Organism: Schizosaccharomyces pombe
Source: PomBase single-locus phenotype annotations

Genes whose perturbation gives this phenotype (2):
- taz1 (telomere length regulator): taz1-I379R (amino_acid_mutation, Not assayed or wild type, Electrophoretic mobility shift assay data) PMID:21217703; taz1delta (deletion, gel electrophoresis) PMID:25533340; taz1-L383R (amino_acid_mutation, Not assayed or wild type, Electrophoretic mobility shift assay data) PMID:21217703
- rap1 (telomere-binding protein Rap1): rap1-I655R (amino_acid_mutation, Not assayed or wild type, Electrophoretic mobility shift assay data) PMID:21217703; rap1delta (deletion, gel electrophoresis) PMID:23188080; rap1delta (deletion, gel electrophoresis) PMID:41201383

Phenotype: circularized chromosome during mitotic G1 phase
A physical cellular phenotype observed in the vegetative growth phase of the life cycle in which telomeres have fused, forming circular chromosomes, during G1 phase of the mitotic cell cycle.
Identifier: FYPO:0002907
Synonyms: circular chromosomes during mitotic G1 phase; circularised chromosome during mitotic G1 phase; circularized chromosome during G1 during vegetative growth
Parent terms: is a circularized chromosome
